Transcription factor: BATF (basic leucine zipper ATF-like transcription factor)
Species: Homo sapiens
Database: ChEA3 tissue library, circulatory
Content: genes co-expressed with the factor in samples of this tissue

Co-expressed genes (300):
AC093826.1, RP11-325O24.5, CD247, AL645728.1, SH2D2A, P2RY10, RP11-67P15.1, AC098614.1, RP11-346C16.4, EREG, PBX4, RPL23AP89, AC090602.2, RP5-1052M9.1, RPL6P27, CALM1P1, SNRPFP1, RPL17P2, RUNX3, RPS7P6, AC002075.4, RPS27P25, RP11-553E24.1, UGT2B4, CTD-2218G20.1,
RPL11P5, AC079922.2, ZNF157, AC145141.1, CXCR6, ICOS, RP11-389O22.4, WFDC8, RP11-377K22.2, RP3-507I15.1, RPL23AP69, RPS20P21, PIK3R6, GZMK, RP11-283C24.2, FAUP2, RP5-1106E3.1, RP11-486A14.1, AL049758.2, RPS20P24, RPL12P47, EXD1, RP11-332E4.1, RPL34P1, RP11-345J4.6,
AC073610.5, AC093142.2, RP11-402P6.3, RP11-402P6.4, RP11-269C4.1, RP11-543P15.1, NBPF17P, ASZ1, ZSCAN10, AC093106.6, SUN3, NEU4, CD2, RPS27P14, RP1-249H1.3, SAP18P2, PA2G4P4, AC019129.1, RP11-325E5.4, CTC-340A15.1, FASLG, CTD-2186M15.1, AP001052.1, AC007383.6, RP11-10F11.4,
RP11-405L18.4, RP11-416H1.1, CTD-3193K9.1, LINC03040, IGHVII-44-3, RPL37P25, AL355480.4, MIA, RP11-20O24.1, DBIP1, RP1-232L24.1, RP11-6C10.1, ATP1B4, RPL34P6, PTMAP8, RP11-1079K10.1, AC098831.4, RP11-347C18.1, RP3-423B22.5, AC009413.2, ELOCP29, RPL37P15, DTHD1, FANCD2OS, RP11-434J24.2,
RPL34P18, RPS20P1, RP11-53I6.1, COX7A2P2, RP11-445N18.3, RP11-19G24.2, RPS27P22, RP11-388B24.4, WNT10A, RP3-476K8.4, RP11-25I15.1, CREM, H3P44, ODCP, RPL31P50, BIK, RPL21P43, AP000936.1, RP11-339A11.1, RPS20P10, ELOCP2, RPL23AP38, RP11-415I12.1, NCF1C, NBPF2P,
RPL23AP73, FAM178B, RP11-69L16.5, CIR1P1, CTB-2L9.1, ATP5MKP1, RP11-79E3.1, RP4-654H19.2, AC079741.2, AC013404.1, MORF4L1P5, ELOBP2, CALM1P2, RP11-302F12.4, RPL34P31, RP11-208P4.1, AC004953.1, RP5-837I24.5, PAEP, WASHC2EP, RPS18P13, RP11-216N21.2, RP11-115A15.2, RPL10P14, RPL34P34,
RPL32P28, ARL6IP1P2, RP11-435F13.2, RPS20P2, KRT8P30, DIRAS2, RP11-227H15.7, RP11-218F4.2, BCL11B, RP11-402L1.12, EIF4A1P13, RP11-351E7.2, IGHVII-23-1, RPL37AP8, RP11-543B16.1, AC007347.1, RP11-302F12.1, AL049794.1, HMGN2P10, RPS15AP17, CTB-1048E9.7, RPL30P5, RP11-289K10.1, RPL10P3, CTB-47B8.1,
RPL23AP19, RPL34P3, RP11-383G6.4, SLC39A5, RPL31P28, RP11-175B9.3, RPL17P51, RP11-57C19.2, CTD-2061E19.1, RP11-360D2.2, RP11-416L21.1, TPSB2, MGC2752, TPRG1, RP5-1174J21.1, OR4A14P, RP1-273G13.2, RP11-174N3.4, RP11-193H5.8, ZEB2P1, RPL23AP27, EEF1DP6, PIWIL1, STAT4, TMPRSS7,
RP11-435P24.2, CTD-3214H19.12, RPL3P13, RP5-1099D15.1, RPL18AP15, RP11-390K5.1, FBXW10, CD96, RPL17P22, RP11-496H15.2, RP11-1042B17.2, TERB1, NDUFB9P2, RP11-397E7.2, RP11-366M4.1, FAUP1, RPL7P60, ELOCP33, RP1-181J22.1, SLC36A3, AL928654.7, RPL36AP55, TMPRSS3, AP000354.2, CCL5,
GJB2, EEF1A1P41, NPM1P27, RP13-198D9.4, KRT42P, RP5-882O7.1, SMIM35, GZMA, RPS27P23, CTD-2301A4.1, RP11-126M14.1, ELOBP1, RPL7P29, SRRM1P3, RP11-75L1.2, CD48, MTND3P25, H3-5, RP11-291H24.1, RP11-195C7.2, RP4-612B15.2, RP5-875O13.6, RPS15AP11, RPS17P2, CTC-425K20.1,
RPS3AP42, GPR183, CCDC28A-AS1, NKG7, SPATA31A7, RP11-234N17.1, CYCSP35, AC009362.2, RPS17P5, AC024082.4, GZMH, RPS15AP18, RPS5P2, CYP17A1, SEC14L4, RPS3P1, RP1-102E24.9, RP11-147K6.2, RGPD1, RP11-166B14.1, HCST, RPL24P8, RP11-644F5.15, RP1-161C16.1, RP11-156G14.6,
RPSAP21, ANKRD39, TMSB4XP2, CALCB, RP11-1042B17.1, AC009517.2, RPL26P34, NBPF9, AC007325.1, FTH1P10, RPL21P122, RPSAP12, PSMA6P2, AC079767.3, AC025750.5, CD6, AC079354.6, TMC1, IL1RN, CORO1A, RPL31P35, FAM133CP, GZMB, RP11-55K22.2, RP11-254A17.1
